# GOBP_REGULATION_OF_HETEROCHROMATIN_FORMATION

Organism: Mus musculus
Source: MSigDB 2026.2.Mm, GO biological process

regulation of heterochromatin formation

Members (14):
- 5430402P08Rik (RIKEN cDNA 5430402P08 gene)
- Baz1a (bromodomain adjacent to zinc finger domain 1A)
- Cdk2 (cyclin dependent kinase 2)
- Dnmt3l (DNA methyltransferase 3-like)
- Elane (elastase, neutrophil expressed)
- Eri1 (exoribonuclease 1)
- Eri2 (exoribonuclease 2)
- Eri3 (exoribonuclease 3)
- Kmt2a (lysine (K)-specific methyltransferase 2A)
- Padi4 (peptidyl arginine deiminase, type IV)
- Phf2 (PHD finger protein 2)
- Phf8 (PHD finger protein 8)
- Rlf (rearranged L-myc fusion sequence)
- Tpr (translocated promoter region, nuclear basket protein)

Exact source: GO:0031445
